Organism: Gallus gallus
Source: Gene Ontology annotations
Aspect: molecular function
Evidence codes: IEA electronic annotation

Genes annotated directly (2):
- GRIA2: enables, IEA
- GRIK3: enables, IEA

Further genes annotated to more specific terms (12):
GRIN3B, GRIA1, GRIN2C, GRIN2A, GRIN2B, GRIN3A, GRIK4, KBP, GRIK1, GRIN1, GRIA4, GRID2

GO term: glutamate-gated receptor activity
Catalysis of the transmembrane transfer of an ion by a channel that opens when glutamate has been bound by the channel complex or one of its constituent parts.
Identifier: GO:0004970
Synonyms: ionotropic glutamate receptor activity
Parent terms: is a dicarboxylic acid transmembrane transporter activity; is a glutamate receptor activity; is a amino acid transmembrane transporter activity; is a transmitter-gated monoatomic ion channel activity
Child terms with annotated genes: AMPA glutamate receptor activity (5); NMDA glutamate receptor activity (6); kainate selective glutamate receptor activity (3); glutamate-gated calcium ion channel activity (3)
